Disease: Squamous cell carcinoma of the hypopharynx
Species: Homo sapiens
Database: DisGeNET, all sources
UMLS: C0280321
Class: Neoplastic Process

Score 0.3 or more (3):
ING1, PTEN, TNFRSF10B

Score below 0.1, mostly text-mined (100):
TP53 ADAM10 BCL2 CDK6 EGFR HGF NOTCH1 PIK3CA PIK3CB PIK3CD PIK3CG MAPK1 SMUG1 CD274 MIR15A MIR504 ADH1B ALDH2 FASLG ARR3 BDNF BTF3 CASR CAV1 CDK9
CLDN7 CRK CRP MAPK14 CXADR CYP1A1 CYP3A4 DAPK1 EPHB2 FOXM1 GJA1 GNAS GRK6 HIF1A INPP5D ITGB1 STMN1 MCL1 MT-CO2 NGFR PAFAH1B3 PDK1 PDPK1 PRKAR1A MAPK8
MAP2K7 PTGS2 PTPN11 RAC1 S100A4 S100A11 CXCL12 FSCN1 SPG7 STAT3 TCN1 TNF TNFRSF1A TNFRSF1B VEGFA CXCR4 AIMP2 BECN1 CLDN1 PPIG GRAP2 AIM2 CARTPT NR1I3 TRIM13
HAX1 AHSA1 KDM5B PHLPP2 PEG10 PHLPP1 RNF19A POLDIP2 PRPF31 PCDH20 CENPH STK33 CD276 DCBLD2 MIR140 MIR200A MIR203A MIR30B MIR363 MIR451A MIR489 UCA1 CXADRP1 MIR4451 MTCO2P12
